mir1275
Homo sapiens, Harmonizome dataset GeneRIF Biological Term Annotations

microRNA 1275. microRNAs (miRNAs) are short (20-24 nt) non-coding RNAs that are involved in post-transcriptional regulation of gene expression in multicellular organisms by affecting both the stability and translation of mRNAs. miRNAs are transcribed by RNA polymerase II as part of capped and polyadenylated primary transcripts (pri-miRNAs) that can be either protein-coding or non-coding. The primary transcript is cleaved by the Drosha ribonuclease III enzyme to produce an approximately 70-nt stem-loop precursor miRNA (pre-miRNA), which is further cleaved by the cytoplasmic Dicer ribonuclease to generate the mature miRNA and antisense miRNA star (miRNA*) products. The mature miRNA is incorporated into a RNA-induced silencing complex (RISC), which recognizes target mRNAs through imperfect base pairing with the miRNA and most commonly results in translational inhibition or destabilization of the target mRNA. The RefSeq represents the predicted microRNA stem-loop. [provided by RefSeq, Sep 2009] (NCBI Entrez Gene Database, 100302123)

Set type: biological term
Association: gene-biological term associations from literature-supported statements describing functions of genes
Measurement: association by literature curation

Genes (2):
CLDN11 MIR1275
